hsa-miR-603
Homo sapiens, DIANA-TarBase v9

Targets supported by Luciferase Reporter Assay (3):
CCND1, CCND2, CXCL2

Targets supported by Luciferase Reporter Assay, Microarrays, Western Blot, qPCR (1):
- MGMT (O-6-methylguanine-DNA methyltransferase)

Targets supported by PAR-CLIP (48):
ABL2, ARHGAP23, CASP6, CCT3, COL7A1, CRIM1, DHDDS, DNASE1L2, DOT1L, DUSP7, EIF4A1, FTH1, FUBP3, GPN2, GPX4, HOXC10, KANSL1, KCNH2, MARCHF2, MED4, MPRIP, NAA50, PCNX3, PHF10, PICALM,
PPP1CA, PPP1R14C, PPP2R1A, PRPS1, PURB, QKI, RACK1, RHOBTB1, RREB1, SATB2, SIAH2, SLC19A2, SLC39A14, SLC7A1, SMAD6, SPPL3, TCF20, TEAD1, TMBIM6, UBN2, UNG, YOD1, ZC3H15

Targets supported by PAR-CLIP, RNA-Seq (1):
FSCN1

Targets supported by RNA-Seq (149):
ALDH3B1, MVD, EPN1, NPEPL1, KLF16, ARPC5L, SPINDOC, SCRN2, GAR1, LAMC3, SPRY2, COXFA4L2, NHERF2, SAMD1, MSX2, CLMB, DERL3, RPL36, GALK1, RNF44, NDUFB7, ALG3, RAD51, SAC3D1, CFD,
TRAPPC6A, RHOB, TPRG1L, TOR4A, DLX1, CALHM2, SLX1A, GMPPA, TEX30, HSPG2, CMTM6, PKMYT1, CYB561A3, FAM174C, CITED4, NOSIP, BOLA2B, BCAT2, SIAH1, EVI5L, RFNG, BCL3, PUSL1, FKBP2, PLEKHG5,
IL10RB, IRF7, NPDC1, DDA1, KIF26A, HOMER3, LZTS2, KCTD18, CCDC85B, GPS1, MICOS10-NBL1, BRAT1, GAGE2A, CERCAM, TAF13, DNAJC17, SLC2A4RG, RNASEH2C, HSPBP1, OSTM1, METRN, AGRN, RIPOR1, NUBP2, KLHL25,
GTPBP6, POLR2L, HDGFL3, TMEM59L, SSBP4, SDCCAG8, DPP7, TMEM259, INTS1, NTHL1, WIZ, SLC29A1, LMBR1L, DCK, NR2F6, MRPL50, CLDN12, ATF2, MICOS13, NADK2, GATAD1, OLFM2, BOLA3, TOP6BL, SLC35E3,
CSK, TSR3, ATAD3B, IFITM1, ZNF777, FHIP2B, FGFRL1, MON1B, PCOLCE, PDE6D, ZNF593, CCDC107, MISP, MPG, SLX1B, NBL1, SHISA2, MZT2A, EMC10, GTF2E2, PPP1R13L, RCE1, MCRIP2, GLIS2, MRPS2,
CCDC124, TMEM132A, SYVN1, GAGE12F, VPS37A, CORO1B, PLEKHH3, BAD, SMCO4, R3HDM4, TSPAN4, H2BC7, GAL, FKBP8, IFI27L2, TELO2, ICAM5, DPCD, CSNK1G2, LHPP, PSMG4, RPS29, PLGRKT, ACD
